Disease: atypical hemolytic uremic syndrome with complement gene abnormality
Species: Homo sapiens
Database: GenCC gene-disease validity submissions
Identifier: MONDO:0035290

Genes (1):
- CD46 (CD46 molecule): supportive (autosomal dominant, Orphanet) PMID:20301541
